# Mitotic Cytokinesis (GO:0000281)

Organism: Homo sapiens
Source: Enrichr library GO Biological Process 2026
Set type: genes annotated to a Gene Ontology biological process
Resource: http://www.geneontology.org/

Genes (64):
- ANK3 (ankyrin 3)
- ANLN (anillin, actin binding protein)
- APC (APC regulator of Wnt signaling pathway)
- ARL3 (ARF like GTPase 3)
- AURKB (aurora kinase B)
- BBS4 (Bardet-Biedl syndrome 4)
- BIRC5 (baculoviral IAP repeat containing 5)
- CDCA8 (cell division cycle associated 8)
- CENPA (centromere protein A)
- CEP55 (centrosomal protein 55)
- CFL1 (cofilin 1)
- CHMP4B (charged multivesicular body protein 4B)
- CIT (citron rho-interacting serine/threonine kinase)
- CKAP2 (cytoskeleton associated protein 2)
- CNTROB (centrobin, centriole duplication and spindle assembly protein)
- CUL7 (cullin 7)
- ECT2 (epithelial cell transforming 2)
- EFHC1 (EF-hand domain containing 1)
- ESPL1 (extra spindle pole bodies like 1, separase)
- EXOC1 (exocyst complex component 1)
- EXOC2 (exocyst complex component 2)
- EXOC3 (exocyst complex component 3)
- EXOC4 (exocyst complex component 4)
- EXOC5 (exocyst complex component 5)
- EXOC6 (exocyst complex component 6)
- EXOC6B (exocyst complex component 6B)
- EXOC7 (exocyst complex component 7)
- EXOC8 (exocyst complex component 8)
- IER3IP1 (immediate early response 3 interacting protein 1)
- INCENP (inner centromere protein)
- JTB (jumping translocation breakpoint)
- KIF20A (kinesin family member 20A)
- KIF23 (kinesin family member 23)
- KIF4A (kinesin family member 4A)
- KIF4B (kinesin family member 4B)
- KLHDC8B (kelch domain containing 8B)
- MITD1 (microtubule interacting and trafficking domain containing 1)
- MYH10 (myosin heavy chain 10)
- MYH14 (myosin heavy chain 14)
- NUSAP1 (nucleolar and spindle associated protein 1)
- PDCD6IP (programmed cell death 6 interacting protein)
- PLK1 (polo like kinase 1)
- RAB35 (RAB35, member RAS oncogene family)
- RACGAP1 (Rac GTPase activating protein 1)
- RASA1 (RAS p21 protein activator 1)
- RHOB (ras homolog family member B)
- RHOC (ras homolog family member C)
- ROCK1 (Rho associated coiled-coil containing protein kinase 1)
- ROCK2 (Rho associated coiled-coil containing protein kinase 2)
- RTKN (rhotekin)
- SEPTIN6 (septin 6)
- SNX18 (sorting nexin 18)
- SNX33 (sorting nexin 33)
- SNX9 (sorting nexin 9)
- SON (SON DNA and RNA binding protein)
- SPAST (spastin)
- SPTBN1 (spectrin beta, non-erythrocytic 1)
- STAMBP (STAM binding protein)
- STMN1 (stathmin 1)
- TRIM36 (tripartite motif containing 36)
- TTC19 (tetratricopeptide repeat domain 19)
- UNC119 (unc-119 lipid binding chaperone)
- USP8 (ubiquitin specific peptidase 8)
- ZNF365 (zinc finger protein 365)
